PD182033
Homo sapiens, Probes & Drugs

Targets (7):
- CA1 (carbonic anhydrase 1): biochemical pActivity 5.43
- CA2 (carbonic anhydrase 2): biochemical pActivity 7.54
- CA3 (carbonic anhydrase 3): biochemical pActivity 4.72
- CA4 (carbonic anhydrase 4): biochemical pActivity 6.9
- CA9 (carbonic anhydrase 9): biochemical pActivity 7.47
- MTCA1: biochemical pActivity 5.91
- MTCA2: biochemical pActivity 5.35
